decreased calvarial ossification
Homo sapiens, Harmonizome dataset HPO Gene-Disease Associations

Abnormal reduction in ossification of the calvaria (roof of the skull consisting of the frontal bone, parietal bones, temporal bones, and occipital bone). (Human Phenotype Ontology, HP_0005474)

Link: http://compbio.charite.de/hpoweb/showterm?id=HP:0005474
Set type: phenotype
Association: gene-phenotype associations by mapping disease genes to disease phenotypes
Measurement: association by data aggregation

Genes (7):
WNT7A, ZMPSTE24, ALPL, COL1A2, LMNA, COL1A1, CRTAP
